Organism: Gallus gallus
Source: Gene Ontology annotations
Aspect: biological process
Evidence codes: IBA biological aspect of ancestor; IEA electronic annotation

Genes annotated directly (6):
- GMNN (geminin DNA replication inhibitor): involved in, IBA; IEA
- TICRR (TOPBP1 interacting checkpoint and replication regulator): involved in, IBA; IEA
- CDT1 (chromatin licensing and DNA replication factor 1): involved in, IEA; IBA
- WRNIP1 (Werner helicase interacting protein 1): involved in, IEA
- MCIDAS (multiciliate differentiation and DNA synthesis associated cell cycle protein): involved in, IBA; IEA
- GMNC (geminin coiled-coil domain containing): involved in, IBA

GO term: regulation of DNA-templated DNA replication initiation
Any process that modulates the frequency, rate or extent of initiation of DNA-dependent DNA replication; the process in which DNA becomes competent to replicate. In eukaryotes, replication competence is established in early G1 and lost during the ensuing S phase.
Identifier: GO:0030174
Synonyms: DNA replication licencing; DNA replication licensing; regulation of DNA-dependent DNA replication initiation
Parent terms: is a regulation of DNA-templated DNA replication
Regulates: regulates DNA replication initiation
Child terms with annotated genes: negative regulation of DNA-templated DNA replication initiation (1); regulation of mitotic DNA replication initiation (1)
